Organism: Homo sapiens
Source: Rat Genome Database disease ontology annotations
Evidence codes: IAGP association of genotype and phenotype

Genes annotated directly (2):
- MT-ND5 (mitochondrially encoded NADH dehydrogenase 5): IAGP from ClinVar PMID:20018511
- ATP5F1D (ATP synthase F1 subunit delta): IAGP from OMIM; IAGP from ClinVar PMID:25741868; IAGP from ClinVar PMID:28492532; 1 more

Disease: mitochondrial complex V (ATP synthase) deficiency nuclear type 5
A mitochondrial complex V (ATP synthase) deficiency that has material basis in homozygous mutation in the ATP5F1D gene on chromosome 19p13.3.
Identifier: DOID:0070463
Synonyms: ATP5F1D-RELATED CONDITION; MC5DN5; MITOCHONDRIAL COMPLEX V (ATP SYNTHASE) DEFICIENCY, ATP5F1D TYPE
Parent terms: is a autosomal recessive disease; is a mitochondrial complex V (ATP synthase) deficiency
